# habenula

Organism: Homo sapiens
Source: Harmonizome dataset TISSUES Text-mining Tissue Protein Expression Evidence Scores
Set type: tissue
Association: protein-tissue associations from automated text-mining of biomedical literature
Measurement: association by text-mining

A component of the epithalamus, being the small eminence on the dorsomedial surface of the thalamus, just in front of the dorsal commissure on the lateral edge of the habenular trigone. (BRENDA Tissue and Enzyme Source Ontology, BTO_0003684)

Genes (240):
LHB, FOS, CHAT, CHRNA5, CHRNA4, TAC1, TECTA, CHRNA3, CHRNB4, ACHE, PDE2A, NRSN2, SLC18A3, SST, KCTD12, SCAMP4, ULK2, HTR5A, OPRM1, CA4, GPR151, TH, EIF2S3, CALB2, SSTR1,
NPY, SYT13, SLC17A6, BCS1L, ANKRD49, ZMYND19, KISS1, CA13, SSTR2, SSTR3, LRATD2, CPLX1, TACR3, NPS, GNRH1, OPRL1, PPM1F, ZNF503, PRKG2, SLC17A1, RELN, GPR79P, FRS3, NR4A2, FGFR4,
VEZT, ABCE1, OPN4, SAG, NPPA, EIF3K, CPLX2, SLC17A9, SLC10A4, GAL, ADCYAP1, CALB1, HCRT, GNRH2, GAD2, ASMT, AVP, ADPRH, ZC3H12D, NTS, GPR139, FXYD6, TAC3, NTNG2, TACR1,
NOVA1, TAS1R2, NPTX2, LMO3, PORCN, FOSB, RESP18, KISS1R, SEMA3D, PDYN, PITPNB, GDF1, PCP4, PDE4A, BTNL2, OXT, GPR3, PVALB, POU4F1, CA14, PITPNA, HTR1A, GLB1, CRH, PNOC,
SLC6A15, PLCH2, GNB5, SLC17A7, MC3R, TCF7, GDF10, NGB, PPP1R1B, CDH8, HCN3, UNC5A, GALNT12, IL18, TCF7L2, CA1, SULT4A1, CCK, SSTR5, TFRC, CRMP1, SPON1, DPP6, RICTOR, TAS1R1,
KCNMA1, ATP2B3, KCNG1, MARCKSL1, LEFTY1, NGF, KCNB2, MARCHF7, KCNC1, ACKR5, LMO1, PGA3, PGA4, KCNIP4, XPR1, POMC, MSI1, PITX2, RGS7, SDF4, NPPC, MTNR1A, HTR2C, ERBB4, NGFR,
SYN2, RYK, MEA1, RXFP3, NLN, NCBP1, MARCKS, SMS, AVPR1A, TMPRSS11D, SCGN, NTN1, RXFP2, PDE7A, CNTN6, TACR2, PSENEN, GLUD2, DST, CDO1, CHRNA1, ZIC2, AVPR1B, SYN3, DDO,
EPHA5, KLHL27, SUCLG2, ESR1, POU4F3, HTR3A, MAOA, NPSR1, RLN3, FGF1, ACACB, SULF1, CYGB, FGFR2, MED12, CORT, FEV, RGMB, MLYCD, PRDX3, CDON, PDE10A, FGFR1, WNT2B, PENK,
PPP1R9B, SNCB, GLUD1, SNED1, DYNLT1, GRIA1, PDE1A, LEPR, GFAP, ACOT7, HSPB8, WIF1, KCNN3, PSAP, GRM7, CTSL, SOD3, ARF6, SPG7, PEBP1, SEMA3F, ACAT1, SLC6A7, MMP10, NCOA1,
WNT7B, GRM2, TNR, AANAT, ANOS1, CA12, TUBA1A, MC4R, FGFR3, PKD2, LEP, INA, RBP3, GABBR1, TF
